# RNA transport

Organism: Xenopus laevis
Source: Gene Ontology annotations
Aspect: biological process
Evidence codes: ISS sequence or structural similarity

The directed movement of RNA, ribonucleic acids, into, out of or within a cell, or between cells, by means of some agent such as a transporter or pore.

Genes annotated directly (1):
- ybx1.L (Y-box binding protein 1 L homeolog): acts upstream of or within, ISS

Further genes annotated to more specific terms (27):
alyref.L eif4e1b.S eny2.L eny2.S fmr1.L fmr1.S fyttd1.S ncbp1.L ncbp1.S ncbp2.L nup214.L nup35.L nup35.S nutf2.L nxf1.L nxf1.S nxt2.L phax.L phax.S ran.L sem1.S snupn.L thoc2.L thoc2.S thoc3.L
tpr.S xpot.S

Identifier: GO:0050658
Parent terms: is a nucleic acid transport; is a establishment of RNA localization
Child terms with annotated genes: RNA import into nucleus (3); RNA export from nucleus (21); mRNA transport (20); snRNA transport (5); tRNA transport (2); miRNA transport (1)
